Organism: Rattus norvegicus
Source: Gene Ontology annotations
Aspect: biological process
Evidence codes: IC inferred by curator; IEA electronic annotation; ISO sequence orthology

Genes annotated directly (2):
- Tep1 (telomerase associated protein 1): involved in, IC PMID:9118230
- Tert (telomerase reverse transcriptase): involved in, IEA; ISO

Genes annotated directly: involved in, IEA (4):
Polq, Terf2, AABR07027267.1, AABR07043115.1

Further genes annotated to more specific terms (16):
- Pinx1 (PIN2/TERF1 interacting, telomerase inhibitor 1)
- Gar1 (GAR1 ribonucleoprotein)
- Xrcc5 (X-ray repair cross complementing 5)
- Hmbox1 (homeobox containing 1)
- Hsp90aa1 (heat shock protein 90 alpha family class A member 1)
- Ptges3 (prostaglandin E synthase 3)
- Terf1 (telomeric repeat binding factor 1)
- Terc (telomerase RNA component)
- Dkc1 (dyskerin pseudouridine synthase 1)
- Acd (ACD, shelterin complex subunit and telomerase recruitment factor)
- Nop10 (NOP10 ribonucleoprotein)
- Nhp2 (NHP2 ribonucleoprotein)
- Rad50 (RAD50 double strand break repair protein)
- Hsp90ab1 (heat shock protein 90 alpha family class B member 1)
- Pot1 (protection of telomeres 1)
- Wrap53 (WD repeat containing, antisense to TP53)

GO term: RNA-templated DNA biosynthetic process
A DNA biosynthetic process that uses RNA as a template for RNA-dependent DNA polymerases (e.g. reverse transcriptase) that synthesize the new strand.
Identifier: GO:0006278
Synonyms: RNA-dependent DNA biosynthetic process
Parent terms: is a DNA biosynthetic process
Child terms with annotated genes: telomere maintenance via telomerase (17)
